Elevated expression in Ocular epithelial cells (cell type)
Homo sapiens, Human Protein Atlas

Genes (405):
- A4GALT: (cell type enhanced, 14.3 nCPM)
- ABCA12: (cell type enhanced, 249.5 nCPM)
- ABHD17C: (cell type enhanced, 155.9 nCPM)
- ABI1 (abl interactor 1): (cell type enhanced, 729.2 nCPM)
- ADAMTS14: (cell type enhanced, 12.5 nCPM)
- ADGRF1: (cell type enhanced, 211.0 nCPM)
- ADGRF4: (cell type enhanced, 124.7 nCPM)
- ADH7: (cell type enhanced, 121.2 nCPM)
- ADIRF: (cell type enhanced, 4551.1 nCPM)
- ADRB2: (cell type enhanced, 152.7 nCPM)
- AGPAT4: (cell type enhanced, 186.1 nCPM)
- AHNAK2: (cell type enhanced, 114.6 nCPM)
- AJAP1: (cell type enhanced, 48.1 nCPM)
- AKR1C1: (cell type enhanced, 260.1 nCPM)
- AKR1C2: (cell type enhanced, 300.8 nCPM)
- ALDH1A3: (cell type enhanced, 381.7 nCPM)
- ALDH3A1: (cell type enhanced, 2180.5 nCPM)
- ALOX15B: (cell type enhanced, 41.7 nCPM)
- AMPD3: (cell type enhanced, 149.4 nCPM)
- ANGPTL7: (cell type enhanced, 12.0 nCPM)
- ANXA2: (cell type enhanced, 3816.8 nCPM)
- ANXA8: (cell type enhanced, 40.7 nCPM)
- APOBEC3A: (cell type enriched, 3390.0 nCPM)
- APOBEC3B (apolipoprotein B mRNA editing enzyme catalytic subunit 3B): (cell type enhanced, 4.9 nCPM)
- AQP3: (cell type enhanced, 1729.1 nCPM)
- AREG: (cell type enhanced, 2320.0 nCPM)
- ARHGEF35: (cell type enhanced, 3.4 nCPM)
- ARHGEF4 (Rho guanine nucleotide exchange factor 4): (cell type enhanced, 229.0 nCPM)
- ARHGEF5: (cell type enhanced, 13.7 nCPM)
- ARL4D: (cell type enhanced, 483.2 nCPM)
- ARL5B: (cell type enhanced, 375.4 nCPM)
- ARTN: (cell type enhanced, 16.0 nCPM)
- ASPH: (cell type enhanced, 1020.4 nCPM)
- B3GNT5: (cell type enhanced, 442.4 nCPM)
- B4GALNT3: (cell type enhanced, 562.0 nCPM)
- B4GALT5: (cell type enhanced, 681.8 nCPM)
- BAG1: (cell type enhanced, 786.1 nCPM)
- BCL10: (cell type enhanced, 249.0 nCPM)
- BCL2L13 (BCL2 like 13): (cell type enhanced, 471.4 nCPM)
- BICD2 (BICD cargo adaptor 2): (cell type enhanced, 109.4 nCPM)
- BLNK: (cell type enhanced, 249.0 nCPM)
- BMP3: (cell type enhanced, 21.8 nCPM)
- BMP7: (cell type enhanced, 82.7 nCPM)
- BNC1: (cell type enhanced, 71.7 nCPM)
- BTG1: (cell type enhanced, 1586.9 nCPM)
- C1orf116: (cell type enhanced, 379.8 nCPM)
- C20orf202: (cell type enhanced, 3.1 nCPM)
- C3orf52: (cell type enhanced, 225.6 nCPM)
- C6orf141: (cell type enhanced, 42.0 nCPM)
- CAMK2N1 (calcium/calmodulin dependent protein kinase II inhibitor 1): (cell type enhanced, 298.1 nCPM)
- CAMSAP1: (cell type enhanced, 230.7 nCPM)
- CASP10: (cell type enhanced, 63.0 nCPM)
- CASP14 (caspase 14): (cell type enhanced, 23.8 nCPM)
- CAST: (cell type enhanced, 2239.1 nCPM)
- CBLC: (cell type enhanced, 101.7 nCPM)
- CCND1: (cell type enhanced, 336.9 nCPM)
- CCNYL1: (cell type enhanced, 181.8 nCPM)
- CD109: (cell type enhanced, 192.0 nCPM)
- CD44: (cell type enhanced, 1190.5 nCPM)
- CD55: (cell type enhanced, 1980.0 nCPM)
- CD58: (cell type enhanced, 220.7 nCPM)
- CDCP1: (cell type enhanced, 445.0 nCPM)
- CDH1: (cell type enhanced, 1009.0 nCPM)
- CDH3: (cell type enhanced, 148.7 nCPM)
- CDKN1A: (cell type enhanced, 838.6 nCPM)
- CDKN2AIP: (cell type enhanced, 160.7 nCPM)
- CDKN2B: (cell type enhanced, 270.2 nCPM)
- CEACAM1 (CEA cell adhesion molecule 1): (cell type enhanced, 194.0 nCPM)
- CELSR1: (cell type enhanced, 169.8 nCPM)
- CEMIP: (cell type enhanced, 231.0 nCPM)
- CFAP20DC: (cell type enhanced, 83.5 nCPM)
- CH25H: (cell type enhanced, 41.1 nCPM)
- CHMP1B (charged multivesicular body protein 1B): (cell type enhanced, 2.7 nCPM)
- CLCA2: (cell type enhanced, 204.0 nCPM)
- CLDN1 (claudin 1): (cell type enhanced, 2742.1 nCPM)
- CLDN16: (cell type enhanced, 194.0 nCPM)
- CLDN4: (cell type enhanced, 3934.8 nCPM)
- CLDN7: (cell type enhanced, 34.3 nCPM)
- CLEC2A: (group enriched, 15.7 nCPM)
- CLEC2B: (cell type enhanced, 335.1 nCPM)
- CLEC7A: (cell type enhanced, 91.6 nCPM)
- CLU: (cell type enhanced, 11976.2 nCPM)
- CNKSR1: (cell type enhanced, 60.1 nCPM)
- COL17A1: (cell type enhanced, 738.2 nCPM)
- COL7A1: (cell type enhanced, 34.5 nCPM)
- CPAMD8: (cell type enhanced, 198.5 nCPM)
- CPEB2 (cytoplasmic polyadenylation element binding protein 2): (cell type enhanced, 277.4 nCPM)
- CPM: (cell type enhanced, 454.4 nCPM)
- CPXM2: (cell type enhanced, 94.6 nCPM)
- CRB3: (cell type enhanced, 103.9 nCPM)
- CREG2: (cell type enhanced, 28.7 nCPM)
- CRTAC1: (cell type enhanced, 508.8 nCPM)
- CRYAB: (cell type enhanced, 1075.7 nCPM)
- CRYBG1: (cell type enhanced, 641.8 nCPM)
- CRYBG2: (cell type enhanced, 114.3 nCPM)
- CSRP2: (cell type enhanced, 1187.0 nCPM)
- CTSV: (cell type enhanced, 976.3 nCPM)
- CXCL14 (C-X-C motif chemokine ligand 14): (cell type enhanced, 1631.4 nCPM)
- CXCL17: (cell type enhanced, 528.2 nCPM)
- CYB5R3: (cell type enhanced, 99.3 nCPM)
- CYP24A1: (cell type enhanced, 20.5 nCPM)
- CYP26A1: (cell type enhanced, 11.6 nCPM)
- CYP27C1 (cytochrome P450 family 27 subfamily C member 1): (cell type enhanced, 19.5 nCPM)
- CYP4F11: (cell type enhanced, 18.8 nCPM)
- DAPL1 (death associated protein like 1): (cell type enhanced, 637.6 nCPM)
- DAPP1: (cell type enhanced, 253.2 nCPM)
- DCUN1D3: (cell type enhanced, 1.3 nCPM)
- DENND1B: (cell type enhanced, 539.9 nCPM)
- DENND2C: (cell type enhanced, 1318.6 nCPM)
- DGKA: (cell type enhanced, 87.6 nCPM)
- DIP2B: (cell type enhanced, 658.0 nCPM)
- DKK4: (group enriched, 20.0 nCPM)
- DMRTA2: (cell type enhanced, 46.8 nCPM)
- DNMBP: (cell type enhanced, 416.6 nCPM)
- DSC2: (cell type enhanced, 1279.1 nCPM)
- DSC3: (cell type enhanced, 841.5 nCPM)
- DSG1: (group enriched, 912.7 nCPM)
- DSG3: (group enriched, 2845.1 nCPM)
- DSG4: (cell type enhanced, 1.9 nCPM)
- DSP: (cell type enhanced, 2856.0 nCPM)
- DUSP5: (cell type enhanced, 568.8 nCPM)
- DUSP7: (cell type enhanced, 84.7 nCPM)
- EHD3: (cell type enhanced, 67.8 nCPM)
- EHF: (cell type enhanced, 850.8 nCPM)
- ELK3 (ETS transcription factor ELK3): (cell type enhanced, 262.8 nCPM)
- ENC1: (cell type enhanced, 99.5 nCPM)
- ENO1: (cell type enhanced, 1811.1 nCPM)
- ENSG00000251537: (cell type enhanced, 16.1 nCPM)
- ENSG00000289700: (cell type enhanced, 61.5 nCPM)
- ENSG00000289724: (cell type enhanced, 6.9 nCPM)
- ENTPD7: (cell type enhanced, 120.4 nCPM)
- EPGN: (cell type enhanced, 30.9 nCPM)
- EPHA2: (cell type enhanced, 384.2 nCPM)
- EPHB3: (cell type enhanced, 81.3 nCPM)
- EPPK1: (cell type enhanced, 101.2 nCPM)
- ERF (ETS2 repressor factor): (cell type enhanced, 1.7 nCPM)
- ERICH5: (cell type enhanced, 350.1 nCPM)
- ETV3: (cell type enhanced, 162.4 nCPM)
- EXT1: (cell type enhanced, 1595.1 nCPM)
- EZR: (cell type enhanced, 3071.0 nCPM)
- F11R: (cell type enhanced, 242.2 nCPM)
- F2RL1: (cell type enhanced, 104.3 nCPM)
- F3: (cell type enhanced, 1205.2 nCPM)
- FA2H: (cell type enhanced, 211.0 nCPM)
- FABP5: (cell type enhanced, 4932.8 nCPM)
- FABP9: (cell type enhanced, 2.0 nCPM)
- FAM110C: (cell type enhanced, 209.6 nCPM)
- FAT1: (cell type enhanced, 378.4 nCPM)
- FAT2: (cell type enhanced, 123.9 nCPM)
- FBLIM1: (cell type enhanced, 180.7 nCPM)
- FBXO27: (cell type enhanced, 44.1 nCPM)
- FGFBP1 (fibroblast growth factor binding protein 1): (cell type enhanced, 1337.7 nCPM)
- FGFR3: (cell type enhanced, 148.5 nCPM)
- FMO1: (cell type enhanced, 60.6 nCPM)
- FOSL1: (cell type enhanced, 468.4 nCPM)
- FOXC1: (cell type enhanced, 91.3 nCPM)
- FOXC2: (cell type enhanced, 23.0 nCPM)
- FOXE1: (cell type enhanced, 6.0 nCPM)
- FOXQ1 (forkhead box Q1): (cell type enhanced, 151.9 nCPM)
- FRMD6: (cell type enhanced, 333.2 nCPM)
- FUT1: (cell type enhanced, 9.9 nCPM)
- GALNT14: (cell type enhanced, 151.6 nCPM)
- GALNT3: (cell type enhanced, 298.8 nCPM)
- GALNT5: (cell type enhanced, 104.7 nCPM)
- GDPD2: (cell type enhanced, 15.1 nCPM)
- GJA1: (cell type enhanced, 299.3 nCPM)
- GJB3: (group enriched, 146.0 nCPM)
- GJB4: (group enriched, 105.0 nCPM)
- GJB5: (cell type enhanced, 58.0 nCPM)
- GPHA2: (cell type enhanced, 88.2 nCPM)
- GPNMB: (cell type enhanced, 264.3 nCPM)
- GPR153: (cell type enhanced, 54.4 nCPM)
- GPR87: (cell type enhanced, 98.0 nCPM)
- GPRC5A (G protein-coupled receptor class C group 5 member A): (cell type enhanced, 1154.7 nCPM)
- GRB7: (cell type enhanced, 121.6 nCPM)
- GRHL1 (grainyhead like transcription factor 1): (cell type enhanced, 195.2 nCPM)
- GRHL3: (cell type enhanced, 193.1 nCPM)
- GSDMC: (cell type enhanced, 2.1 nCPM)
- GTF2F2: (cell type enhanced, 388.9 nCPM)
- HBEGF: (cell type enhanced, 487.0 nCPM)
- HCAR3 (hydroxycarboxylic acid receptor 3): (cell type enhanced, 168.7 nCPM)
- HES2: (cell type enhanced, 90.7 nCPM)
- HES7: (cell type enhanced, 2.1 nCPM)
- HMOX1: (cell type enhanced, 250.3 nCPM)
- HOMER3: (cell type enhanced, 10.3 nCPM)
- HR: (cell type enhanced, 24.0 nCPM)
- HRH1: (cell type enhanced, 151.6 nCPM)
- HRK: (cell type enhanced, 24.6 nCPM)
- HS3ST1: (cell type enhanced, 412.5 nCPM)
- IFNLR1: (cell type enhanced, 113.5 nCPM)
- IKZF2: (cell type enhanced, 531.3 nCPM)
- IL18: (cell type enhanced, 815.7 nCPM)
- IL1A: (cell type enhanced, 298.9 nCPM)
- IL20RB: (cell type enhanced, 87.7 nCPM)
- IL36G (interleukin 36 gamma): (group enriched, 324.4 nCPM)
- IL36R: (cell type enhanced, 52.4 nCPM)
- IRX6: (cell type enhanced, 4.2 nCPM)
- ITGA2: (cell type enhanced, 906.9 nCPM)
- ITPKC: (cell type enhanced, 995.4 nCPM)
- JAG1: (cell type enhanced, 180.3 nCPM)
- JUP: (cell type enhanced, 617.7 nCPM)
- KAZN: (cell type enhanced, 1767.6 nCPM)
- KCNK1: (cell type enhanced, 300.6 nCPM)
- KDM6B: (cell type enhanced, 282.6 nCPM)
- KDSR: (cell type enhanced, 250.8 nCPM)
- KLC3 (kinesin light chain 3): (cell type enhanced, 32.2 nCPM)
- KLF4: (cell type enhanced, 494.6 nCPM)
- KLF5: (cell type enhanced, 1697.8 nCPM)
- KLHL21: (cell type enhanced, 131.8 nCPM)
- KRT12: (cell type enriched, 913.1 nCPM)
- KRT15: (cell type enhanced, 966.0 nCPM)
- KRT17: (cell type enhanced, 1007.4 nCPM)
- KRT222: (cell type enhanced, 1.4 nCPM)
- KRT24: (group enriched, 385.8 nCPM)
- KRT27 (keratin 27): (cell type enhanced, 11.8 nCPM)
- KRT3: (group enriched, 1216.9 nCPM)
- KRT5: (group enriched, 6624.3 nCPM)
- LAD1: (cell type enhanced, 41.4 nCPM)
- LAMB3: (cell type enhanced, 394.7 nCPM)
- LAMB4: (cell type enhanced, 18.4 nCPM)
- LDAF1: (cell type enhanced, 28.2 nCPM)
- LDHA: (cell type enhanced, 128.9 nCPM)
- LGALS3 (galectin 3): (cell type enhanced, 1947.0 nCPM)
- LGALSL (galectin like): (cell type enhanced, 423.9 nCPM)
- LIPH: (cell type enhanced, 383.3 nCPM)
- LMO7: (cell type enhanced, 1277.0 nCPM)
- LOC122539214: (cell type enhanced, 1.8 nCPM)
- LPA: (cell type enhanced, 41.5 nCPM)
- LRRC4: (cell type enhanced, 47.6 nCPM)
- LRRC8A: (cell type enhanced, 253.7 nCPM)
- LRRC8E: (cell type enhanced, 17.3 nCPM)
- LYPD3: (cell type enhanced, 1242.4 nCPM)
- MACF1: (cell type enhanced, 2163.3 nCPM)
- MAL2: (cell type enhanced, 894.1 nCPM)
- MALL: (cell type enhanced, 44.6 nCPM)
- MAP7D1 (MAP7 domain containing 1): (cell type enhanced, 172.4 nCPM)
- MBD2: (cell type enhanced, 398.7 nCPM)
- MET: (cell type enhanced, 365.6 nCPM)
- METTL17: (cell type enhanced, 108.3 nCPM)
- MGARP: (cell type enhanced, 408.6 nCPM)
- MMP1: (cell type enhanced, 119.4 nCPM)
- MMP10 (matrix metallopeptidase 10): (cell type enhanced, 411.7 nCPM)
- MMP3: (cell type enhanced, 18.4 nCPM)
- MPZL2: (cell type enhanced, 418.2 nCPM)
- MPZL3: (cell type enhanced, 206.1 nCPM)
- MRPL33: (cell type enhanced, 544.3 nCPM)
- MUC16 (mucin 16, cell surface associated): (cell type enhanced, 330.9 nCPM)
- MUC22: (group enriched, 3.0 nCPM)
- MYD88: (cell type enhanced, 64.5 nCPM)
- MYH14: (cell type enhanced, 560.8 nCPM)
- MYO5B: (cell type enhanced, 714.1 nCPM)
- NDRG1 (N-myc downstream regulated 1): (cell type enhanced, 493.1 nCPM)
- NECTIN1: (cell type enhanced, 173.3 nCPM)
- NECTIN4: (cell type enhanced, 247.1 nCPM)
- NET1: (cell type enhanced, 425.3 nCPM)
- NHSL1: (cell type enhanced, 482.5 nCPM)
- NIPAL4: (cell type enhanced, 9.7 nCPM)
- NOS2: (cell type enhanced, 17.9 nCPM)
- NPAS2 (neuronal PAS domain protein 2): (cell type enhanced, 354.3 nCPM)
- NQO1: (cell type enhanced, 1049.3 nCPM)
- NR1D1: (cell type enhanced, 169.0 nCPM)
- NRARP: (cell type enhanced, 178.4 nCPM)
- NTN1 (netrin 1): (cell type enhanced, 218.8 nCPM)
- NUAK2: (cell type enhanced, 129.3 nCPM)
- NXN: (cell type enhanced, 340.7 nCPM)
- OAS2: (cell type enhanced, 19.1 nCPM)
- OAS3: (cell type enhanced, 35.5 nCPM)
- OTX1: (cell type enhanced, 22.4 nCPM)
- OVOL1: (cell type enhanced, 158.3 nCPM)
- OXSR1: (cell type enhanced, 430.9 nCPM)
- P3H2 (prolyl 3-hydroxylase 2): (cell type enhanced, 375.8 nCPM)
- PARD6B: (cell type enhanced, 298.5 nCPM)
- PAX6: (cell type enhanced, 417.7 nCPM)
- PBDC1: (cell type enhanced, 130.3 nCPM)
- PCP4L1: (cell type enhanced, 60.7 nCPM)
- PCSK5: (cell type enhanced, 658.6 nCPM)
- PDP1: (cell type enhanced, 90.6 nCPM)
- PERP: (cell type enhanced, 3889.4 nCPM)
- PGLYRP4: (cell type enhanced, 8.6 nCPM)
- PHLDA2: (cell type enhanced, 891.5 nCPM)
- PHLDA3: (cell type enhanced, 166.1 nCPM)
- PHLDB2: (cell type enhanced, 669.2 nCPM)
- PHLDB3 (pleckstrin homology like domain family B member 3): (cell type enhanced, 98.7 nCPM)
- PI4K2A: (cell type enhanced, 32.8 nCPM)
- PKP1: (group enriched, 286.2 nCPM)
- PLAAT2: (cell type enhanced, 49.4 nCPM)
- PLAT: (cell type enhanced, 500.1 nCPM)
- PLAU: (group enriched, 794.6 nCPM)
- PLAUR: (cell type enhanced, 2333.0 nCPM)
- PLEKHG5: (cell type enhanced, 44.7 nCPM)
- PLEKHN1: (cell type enhanced, 46.0 nCPM)
- PLS3: (cell type enhanced, 414.1 nCPM)
- PMAIP1: (cell type enhanced, 809.6 nCPM)
- POF1B: (cell type enhanced, 190.8 nCPM)
- POLR2J3-UPK3BL2: (cell type enhanced, 1.2 nCPM)
- PPP1R13L: (cell type enhanced, 190.1 nCPM)
- PPP1R14C: (cell type enhanced, 368.3 nCPM)
- PPP2R2C: (cell type enhanced, 110.5 nCPM)
- PPRC1: (cell type enhanced, 87.4 nCPM)
- PRNP: (cell type enhanced, 461.4 nCPM)
- PROM2: (cell type enhanced, 88.2 nCPM)
- PRRG4 (proline rich and Gla domain 4): (cell type enhanced, 379.3 nCPM)
- PSAT1: (cell type enhanced, 90.9 nCPM)
- PTGES: (cell type enhanced, 120.5 nCPM)
- PTGS2: (cell type enhanced, 381.7 nCPM)
- PTPN13: (cell type enhanced, 1473.7 nCPM)
- RAB38: (cell type enhanced, 44.5 nCPM)
- RAET1E: (cell type enhanced, 8.0 nCPM)
- RAET1G: (cell type enhanced, 28.9 nCPM)
- RALGDS: (cell type enhanced, 179.2 nCPM)
- RAP2B: (cell type enhanced, 587.4 nCPM)
- RAPGEFL1: (cell type enhanced, 148.7 nCPM)
- RASSF6: (cell type enhanced, 222.7 nCPM)
- RCAN3 (regulator of calcineurin 3): (cell type enhanced, 167.7 nCPM)
- RGS12: (cell type enhanced, 545.7 nCPM)
- RIOK3 (RIO kinase 3): (cell type enhanced, 637.5 nCPM)
- RND3: (cell type enhanced, 949.7 nCPM)
- RNF39: (cell type enhanced, 2.9 nCPM)
- RPS6KA3: (cell type enhanced, 574.8 nCPM)
- S100A4: (cell type enhanced, 8609.5 nCPM)
- S100A5: (cell type enhanced, 3.7 nCPM)
- S100A6: (cell type enhanced, 11436.2 nCPM)
- SACK1A: (group enriched, 644.0 nCPM)
- SACK1B: (cell type enhanced, 351.5 nCPM)
- SACK1F: (cell type enhanced, 69.2 nCPM)
- SACK1G: (cell type enhanced, 50.9 nCPM)
- SAT1: (cell type enhanced, 4606.9 nCPM)
- SCARA3: (cell type enhanced, 81.5 nCPM)
- SCIN: (cell type enhanced, 210.7 nCPM)
- SDC1: (cell type enhanced, 869.6 nCPM)
- SEMA4B: (cell type enhanced, 245.4 nCPM)
- SERPINB2: (cell type enhanced, 207.3 nCPM)
- SERPINB5 (serpin family B member 5): (cell type enhanced, 1129.7 nCPM)
- SERPINB8: (cell type enhanced, 49.4 nCPM)
- SFN: (group enriched, 3989.3 nCPM)
- SH3RF1: (cell type enhanced, 684.8 nCPM)
- SH3TC1: (cell type enhanced, 75.5 nCPM)
- SLC20A1: (cell type enhanced, 948.8 nCPM)
- SLC25A23: (cell type enhanced, 94.0 nCPM)
- SLC2A1: (cell type enhanced, 855.1 nCPM)
- SLC39A2: (cell type enhanced, 13.3 nCPM)
- SLCO3A1: (cell type enhanced, 693.6 nCPM)
- SMAD3: (cell type enhanced, 585.8 nCPM)
- SOWAHC: (cell type enhanced, 94.4 nCPM)
- SOX15: (cell type enhanced, 193.6 nCPM)
- SPHK1: (cell type enhanced, 54.5 nCPM)
- SPTBN2: (cell type enhanced, 152.9 nCPM)
- SQSTM1: (cell type enhanced, 289.4 nCPM)
- ST14: (cell type enhanced, 475.3 nCPM)
- STK26: (cell type enhanced, 83.1 nCPM)
- SYT8: (cell type enhanced, 131.2 nCPM)
- TACSTD2 (tumor associated calcium signal transducer 2): (cell type enhanced, 3288.3 nCPM)
- TBX6: (cell type enhanced, 8.4 nCPM)
- TCF23: (cell type enhanced, 4.6 nCPM)
- TGFBI: (cell type enhanced, 1309.1 nCPM)
- TGM1: (cell type enhanced, 15.8 nCPM)
- THBD: (cell type enhanced, 67.8 nCPM)
- TIAM1: (cell type enhanced, 708.3 nCPM)
- TICAM1 (TIR domain containing adaptor molecule 1): (cell type enhanced, 183.5 nCPM)
- TINCR: (cell type enhanced, 87.7 nCPM)
- TKT: (cell type enhanced, 1019.4 nCPM)
- TLCD3A: (cell type enhanced, 36.2 nCPM)
- TM4SF1: (cell type enhanced, 1577.4 nCPM)
- TMCC3: (cell type enhanced, 625.4 nCPM)
- TMEM200A: (cell type enhanced, 37.6 nCPM)
- TMPRSS4: (cell type enhanced, 542.5 nCPM)
- TMTC3: (cell type enhanced, 121.8 nCPM)
- TNFRSF10A: (cell type enhanced, 61.1 nCPM)
- TNFRSF21: (cell type enhanced, 323.3 nCPM)
- TNS4: (cell type enhanced, 327.9 nCPM)
- TOB1: (cell type enhanced, 477.8 nCPM)
- TP53BP2: (cell type enhanced, 352.5 nCPM)
- TRIB1: (cell type enhanced, 344.8 nCPM)
- TRIM29: (cell type enhanced, 820.3 nCPM)
- TRIML2: (cell type enhanced, 12.8 nCPM)
- TRPV3: (cell type enhanced, 53.8 nCPM)
- TSC22D2: (cell type enhanced, 931.5 nCPM)
- TSLP: (cell type enhanced, 17.8 nCPM)
- TUBB2A: (cell type enhanced, 239.1 nCPM)
- TUFT1: (cell type enhanced, 153.5 nCPM)
- TXNRD1 (thioredoxin reductase 1): (cell type enhanced, 922.8 nCPM)
- UCN2: (cell type enhanced, 1.2 nCPM)
- ULBP1: (cell type enhanced, 15.7 nCPM)
- ULBP2: (cell type enhanced, 44.2 nCPM)
- ULBP3: (cell type enhanced, 13.9 nCPM)
- UPK1B: (cell type enhanced, 387.8 nCPM)
- VPS4B: (cell type enhanced, 427.4 nCPM)
- VSNL1: (cell type enhanced, 100.0 nCPM)
- WEE1: (cell type enhanced, 344.4 nCPM)
- WNT4: (cell type enhanced, 54.5 nCPM)
- WNT7B: (cell type enhanced, 61.2 nCPM)
- WNT9A: (cell type enhanced, 176.3 nCPM)
- XG: (cell type enhanced, 29.7 nCPM)
- ZBED2: (cell type enhanced, 11.3 nCPM)
- ZBTB43: (cell type enhanced, 226.5 nCPM)
- ZC3H3: (cell type enhanced, 106.9 nCPM)
- ZFP36L1: (cell type enhanced, 2410.9 nCPM)
- ZNF217 (zinc finger protein 217): (cell type enhanced, 363.5 nCPM)
- ZNF385A: (cell type enhanced, 89.5 nCPM)
- ZNF430: (cell type enhanced, 110.5 nCPM)
- ZNF593OS: (cell type enhanced, 121.3 nCPM)
- ZNF611: (cell type enhanced, 180.5 nCPM)
- ZNF750: (cell type enhanced, 281.3 nCPM)
- ZNF83: (cell type enhanced, 359.7 nCPM)
- ZXDB (zinc finger X-linked duplicated B): (cell type enhanced, 23.6 nCPM)
